myristoyl-CoA ligase activity
Candidozyma auris, Gene Ontology annotations

Catalysis of the reaction: ATP + myristic acid + CoA = AMP + diphosphate + myristoyl-CoA.

Identifier: GO:0090432
Synonyms: myristoyl-CoA synthetase activity
Parent terms: is a long-chain fatty acid-CoA ligase activity
Aspect: molecular function
Evidence codes: IEA electronic annotation

Genes annotated directly (1):
- B9J08_002763: enables, IEA
